# positive regulation of interleukin-4-dependent isotype switching to IgE isotypes

Organism: Mus musculus
Source: Gene Ontology annotations
Aspect: biological process
Evidence codes: IMP mutant phenotype

Any process that activates or increases the frequency, rate or extent of interleukin-4-dependent isotype switching to IgE isotypes.

Genes annotated directly (1):
- Tnfsf4 (tumor necrosis factor (ligand) superfamily, member 4): involved in, IMP PMID:12496423

Identifier: GO:2000572
Synonyms: positive regulation of IL-4-dependent isotype switching to IgE isotypes
Parent terms: is a positive regulation of isotype switching to IgE isotypes; is a regulation of interleukin-4-dependent isotype switching to IgE isotypes
Regulates: positively regulates interleukin-4-dependent isotype switching to IgE isotypes
